rRNA modification (GO:0000154)
Saccharomyces cerevisiae, YeastEnrichr library GO Biological Process 2018

Set type: genes annotated to a Gene Ontology biological process

Genes (13):
RRP8, SPB1, NOP10, NHP2, RRP9, PUS5, NOP56, MTF1, DIM1, MRM1, NOP1, MRM2, CBF5
